pattern recognition receptor signaling pathway (GO:0002221)
Mus musculus, miEAA, GO Annotations indirect mature

microRNAs (13):
- mmu-miR-5125
- mmu-miR-3065-5p
- mmu-miR-486b-5p
- mmu-miR-5101
- mmu-miR-24-3p
- mmu-miR-541-5p
- mmu-miR-7a-5p
- mmu-miR-328-3p
- mmu-miR-129-5p
- mmu-miR-486a-5p
- mmu-miR-669b-5p
- mmu-miR-331-3p
- mmu-miR-1931
